# Porokeratosis 3, Multiple Types

Organism: Rattus norvegicus
Source: Rat Genome Database disease ontology annotations
Evidence codes: ISO sequence orthology

Porokeratosis is a rare skin disorder characterized by one or more annular plaques with a surrounding raised horny border that spreads centrifugally. Variants of porokeratosis have been described that differ in morphologic shapes, distribution, and clinical course. However, several families with expression of more than one variant of porokeratosis among members, and individuals expressing more than one variant, have been reported, suggesting that the distinctions among these variants may be artificial. Multiple types of porokeratosis (POROK3) are caused by heterozygous mutation in the MVK gene on chromosome 12q24. (OMIM)

Genes annotated directly (1):
- Mvk (mevalonate kinase): ISO from OMIM; ISO from ClinVar PMID:10369261; ISO from CTD PMID:22983302

Identifier: DOID:9000408
Synonyms: disseminated superficial actinic porokeratosis 1; DSAP1; POROK3
Parent terms: is a porokeratosis
